Organism: Homo sapiens
Source: Enrichr library Rare Diseases GeneRIF ARCHS4 Predictions
Set type: genes associated with a disease
Resource: https://www.ncbi.nlm.nih.gov/gene/about-generif

Genes (200):
ABTB1, AC018755.18, ACSL1, ADA2, ADAM8, ADGRE1, ADGRE2, ADGRE5, ADORA2A, ALOX5, AMPD3, AOAH, AP5B1, APOBR, AQP9, ARAP1, ARHGAP27, ARHGAP30, ARRB2, BCL3, C3AR1, C5AR1, CASP5, CCR1, CCR5,
CD14, CD274, CD300LB, CD4, CD68, CEACAM3, CEBPB, CFP, CHST11, CHST15, CLEC4E, CLEC7A, CSF2RB, CTSS, CTSZ, CXCR1, CXCR2, CYBB, CYTH4, DDX60L, DHX58, DOCK2, DOK3, DPEP2, EFHD2,
EHBP1L1, EHD1, ELF4, ELL, EMILIN2, EVI2B, FCER1G, FCGR2C, FCGR3A, FCGRT, FGR, FMNL1, FPR1, FPR2, GBP2, GLT1D1, GMIP, GNAI2, GPR84, GPSM3, GRN, HCK, HCLS1, HK3, HLA-A,
HLA-B, HLA-E, HRH2, ICAM1, IFI30, IFNGR2, IGSF6, IL10RA, IL17RA, IL1RN, IL6R, ITGAM, ITGAX, LAPTM5, LCP1, LCP2, LGALS9, LILRA1, LILRA2, LILRA5, LILRA6, LILRB1, LILRB2, LILRB3, LILRB4,
LITAF, LRRC25, LYN, MAN2B1, MEFV, MGAT1, MNDA, MPEG1, MX2, MXD1, MYO1F, MYO9B, NADK, NAMPT, NCF1, NCF1B, NCF1C, NCF2, NCF4, NFAM1, NFKB2, NINJ1, NLRC4, NOD2, NPL,
OGFR, OGFRL1, OSCAR, P2RY13, PFKFB3, PIK3AP1, PIK3R5, PILRA, PLAUR, PLBD1, PLCB2, PLEKHO1, PLEKHO2, PLXNC1, PPP1R18, PRKCD, PROK2, PSAP, PTAFR, PTPRE, RASGRP4, RASSF2, RASSF5, RELB, RHOG,
RIN3, RNF149, RNF19B, RPS6KA1, SBNO2, SECTM1, SIGLEC1, SIGLEC14, SIGLEC5, SIGLEC9, SIRPA, SIRPB1, SIRPB2, SLC11A1, SLC15A3, SLC43A2, SMAP2, SPI1, SQOR, STK40, STX11, STXBP2, TAP1, TBXAS1, TCIRG1,
THEMIS2, TLR1, TLR2, TLR6, TLR8, TMEM127, TNFAIP2, TNFRSF10C, TNFRSF1B, TNIP1, TRAF1, TREM1, TREML4, TRIM25, TYMP, TYROBP, UNC93B1, VASP, VAV1, VNN2, VSIR, WAS, WIPF1, ZC3H12A, ZDHHC18

Gene list: Sporotrichosis
